PFOCR Pathway Figure Associations 2023
Organism: Homo sapiens
Source: Harmonizome

PMC1559676__F1: ATF4, ATF6, ELF2, XBP1
  The unfolded protein response (Pathway Figure Optical Character Recognition, )
PMC2417166__F8: EGF, GLP1R, GSK3B, TCF7L2
  Wnt signaling pathways in INS-1 cells (Pathway Figure Optical Character Recognition, )
PMC2276649__F8: ATM, ATR, CDC25A, GSK3B, PLK3
  GSK-3B Targets Cdc25A for Ubiquitin-Mediated Proteolysis and GSK-3B Inactivation Correlates with Cdc25A Overproduction in Human Cancers (Pathway Figure Optical Character Recognition, )
PMC2856263__F6: IRF3, NOD1, NOD2, TBK1
  Signaling pathways activated by DMXAA (Pathway Figure Optical Character Recognition, )
PMC1815248__F5: MMP1, MMP2, RECK, SCRIB
  Co-option of a developmental pathway by invasive tumors (Pathway Figure Optical Character Recognition, )
PMC3248767__F2: EGF, HGF, PDGFB, TGFA
  Bevacizumab Treatment for Advanced Breast Cancer (Pathway Figure Optical Character Recognition, )
PMC3035754__F1: NRF1, PPARA, SIRT1, VHL
  Regulatory network governing mitochondrial functions orchestrated by PGC-1A (Pathway Figure Optical Character Recognition, )
PMC275444__F7: C3, CDC42, PAK1, RAC1
  Beta-casein-derived peptides, produced by bacteria, stimulate cancer cell invasion and motility (Pathway Figure Optical Character Recognition, )
PMC3136693__F1: ALAD, BOC, CPO, UROD, UROS
  Chemical heme biosynthesis pathway (Pathway Figure Optical Character Recognition, )
PMC1616944__F1: LORICRIN, MRC1, PCNA
  Regulation of DNA synthesis by Mec1-checkpoint pathway (Pathway Figure Optical Character Recognition, )
PMC2776288__F2: ATM, BAX, BID, TRAF2, XIAP
  Crosstalk between ionizing radiation-induced apoptosis and NFKB pathway (Pathway Figure Optical Character Recognition, )
PMC2697061__F2: ATF4, ATF6, EIF2A, XBP1
  Endoplasmic reticulum stress in disorders of myelinating cells (Pathway Figure Optical Character Recognition, )
PMC2768529__F8: CAD, FADD, IL15RA, TRADD, TRAF2
  Proposed interplay between IL-15 and TNFA signaling in skeletal muscle (Pathway Figure Optical Character Recognition, )
PMC3205325__F2: SMAD2, SMAD3, SMAD4
  Canonical TGFB signaling; Smad-dependent pathway downstream of TGFB receptors (Pathway Figure Optical Character Recognition, )
PMC1483059__F10: CDC42, RAC1, SRC
  Peculiar structure of the juxtanuclear actin network (Pathway Figure Optical Character Recognition, )
PMC2919370__F4: ATR, ATRIP, FANCA, FANCE, FANCI
  Fanconi Anemia Proteins and Endogenous Stresses (Pathway Figure Optical Character Recognition, )
PMC2724029__F4: CRIPT, HERC1, KCNMB4, RAPGEF3, VCAN, WASF1
  Signaling networks upregulated in migrating neuroblasts (Pathway Figure Optical Character Recognition, )
PMC2834552__F11: CCN2, SMAD2, SMAD3, SMAD4, SMAD7, TGFB1
  Schematic diagram of AGE-induced CTGF expression is shown (Pathway Figure Optical Character Recognition, )
PMC3092604__F1: CERS3, KDSR, PC, SMS
  General scheme of the SBP in Tritryps (Pathway Figure Optical Character Recognition, )
PMC2754915__F1: FASN, LDHA, PDC, TKTL1
  Schematic illustration of different pathways of glucose metabolism in cancer cells (Pathway Figure Optical Character Recognition, )
PMC2804114__F1: IGF1R, MTOR, RHEB, TSC2
  IR and IGF family signaling pathway (Pathway Figure Optical Character Recognition, )
PMC2966065__F1: GC, TYW1, TYW3, TYW5
  Chemical structure of OHyW in tRNAPhe and its biosynthetic pathway (Pathway Figure Optical Character Recognition, )
PMC2831005__F10: APC, CDC20, CLN3, FAR1
  Yeast cell cycle (Pathway Figure Optical Character Recognition, )
PMC2045624__F1: CD1D, CD28, CD4, CD40, CD80, CD86
  OX40 signaling directly triggers the antitumor effects of NKT cells (Pathway Figure Optical Character Recognition, )
PMC1934514__F4: BMP2, BTC, EGFR, IRS2, MTOR, SMAD3
  Schema outlining the signaling mechanisms reported to be involved in GLP-1R-induced differentiation/neogenesis of pancreatic precursor cells, proliferation and in the prevention of apoptosis (Pathway Figure Optical Character Recognition, )
PMC3142070__F4: APOB, DGAT2, ELOVL6, PPARA, SHBG
  Cause and metabolic consequences of fatty liver (Pathway Figure Optical Character Recognition, )
PMC3155297__F1: CP, HSF1, XBP1
  General and organelle-specific stress response pathways influenced by the ageing process (Pathway Figure Optical Character Recognition, )
PMC2990976__F2: TAB1, TAB2, TRADD, TRAF2, TRAF5
  TNFA signaling pathways to NFKB activation (Pathway Figure Optical Character Recognition, )
PMC2583496__F2: CRP, HP, RELA, RPIA
  Global regulation of the E (Pathway Figure Optical Character Recognition, )
PMC3098994__F1: FHL1, ILK, NBR1, SRF
  Genetics of Mechanosensation in the Heart. (Pathway Figure Optical Character Recognition, )
